Vacuolar atpase v1 domain non-catalytic subunits (VHA-V1-NONCAT)
Drosophila melanogaster, FlyBase gene groups

Identifier: FBgg0001559
Parent terms: subgroup of Vacuolar atpase v1 domain subunits (VHA-V1)

Members (11):
- CG15719 (uncharacterized protein)
- Vha13 (Vacuolar H[+] ATPase 13kD subunit)
- Vha14-1 (Vacuolar H[+] ATPase 14kD subunit 1)
- Vha14-2 (Vacuolar H[+] ATPase 14kD subunit 2)
- Vha26 (Vacuolar H[+]-ATPase 26kD subunit)
- Vha36-1 (Vacuolar H[+] ATPase 36kD subunit 1)
- Vha36-2 (Vacuolar H[+] ATPase 36kD subunit 2)
- Vha36-3 (Vacuolar H[+] ATPase 36kD subunit 3)
- Vha44 (Vacuolar H[+] ATPase 44kD subunit)
- Vha55 (Vacuolar H[+]-ATPase 55kD subunit)
- VhaSFD (Vacuolar H[+]-ATPase SFD subunit)
